# endosome to lysosome transport via multivesicular body sorting pathway (GO:0032510)

Organism: Mus musculus
Source: miEAA, GO Annotations indirect mature

microRNAs (4):
mmu-miR-125b-5p, mmu-miR-329-3p, mmu-miR-466i-3p, mmu-miR-362-3p
